microRNA set: chr1 171101728 171101798
Species: Homo sapiens
Database: miEAA, miRBase Cluster precursor

microRNAs (2):
- hsa-mir-1295a
- hsa-mir-1295b
